Organism: Schizosaccharomyces pombe
Source: PomBase single-locus phenotype annotations

Genes whose perturbation gives this phenotype (1):
- cdc8 (tropomyosin): cdc8-382 (unknown, Not assayed or wild type, microscopy) PMID:11231572

Phenotype: undirected actin cortical patch movement
A cellular process phenotype observed in the vegetative growth phase of the life cycle in which actin cortical patches move within the cell cortex in a less directed manner than normal. The rate of movement may be normal.
Identifier: FYPO:0006177
Synonyms: undirected actin patch movement
Parent terms: is a abnormal actin cortical patch localization during vegetative growth
